Organism: Bos taurus
Source: Gene Ontology annotations
Aspect: biological process
Evidence codes: IEA electronic annotation

Genes annotated directly: involved in, IEA (4):
ENG, FOXH1, MED1, NOTCH1

GO term: ventricular trabecula myocardium morphogenesis
The process in which the anatomical structures of the trabecular cardiac ventricle muscle are generated and organized.
Identifier: GO:0003222
Parent terms: is a ventricular cardiac muscle tissue morphogenesis; is a heart trabecula morphogenesis
